Disease: spermatogenic failure 94
Species: Danio rerio
Database: Alliance of Genome Resources disease annotations
Description: A spermatogenic failure characterized by multiple morphologic abnormalities of the sperm flagella and markedly reduced progressive sperm motility that has material basis in homozygous mutation in the CCDC146 gene on chromosome 7q11.23.
Identifier: DOID:0070593
Synonyms: SPGF94
Parent terms: is a autosomal recessive disease; is a spermatogenic failure
Evidence codes: IEA electronic annotation

Associated genes (1):
- ccdc146 (coiled-coil domain containing 146): implicated via orthology, IEA based on CCDC146 (Hsa)
